Organism: Mus musculus
Source: Gene Ontology annotations
Aspect: biological process
Evidence codes: IEA electronic annotation; IMP mutant phenotype; ISO sequence orthology

Genes annotated directly (7):
- Chrna1 (cholinergic receptor nicotinic alpha 1 subunit): involved in, IEA; ISO
- Chrnd (cholinergic receptor, nicotinic, delta polypeptide): involved in, IEA; ISO
- Cln8 (CLN8 transmembrane ER and ERGIC protein): acts upstream of or within, IMP PMID:2061715
- Comp (cartilage oligomeric matrix protein): acts upstream of or within, IMP PMID:19808781
- Gigyf2 (GRB10 interacting GYF protein 2): acts upstream of or within, IMP PMID:19744960
- Tshz3 (teashirt zinc finger family member 3): acts upstream of or within, IMP PMID:18776146
- Vps54 (VPS54 GARP complex subunit): acts upstream of or within, IMP PMID:8815872

Further genes annotated to more specific terms (43):
- Myh8 (myosin, heavy polypeptide 8, skeletal muscle, perinatal)
- Ascl1 (achaete-scute family bHLH transcription factor 1)
- Stac2 (SH3 and cysteine rich domain 2)
- Atp8a2 (ATPase, aminophospholipid transporter-like, class I, type 8A, member 2)
- Homer1 (homer scaffolding protein 1)
- Spr (sepiapterin reductase)
- Drd3 (dopamine receptor D3)
- Ccdc78 (coiled-coil domain containing 78)
- Tnnc1 (troponin C, cardiac/slow skeletal)
- Chrnb1 (cholinergic receptor nicotinic beta 1 subunit)
- Myh14 (myosin, heavy polypeptide 14)
- Eef2 (eukaryotic translation elongation factor 2)
- Vps35 (VPS35 retromer complex component)
- Gaa (glucosidase, alpha, acid)
- Hipk2 (homeodomain interacting protein kinase 2)
- Stac3 (SH3 and cysteine rich domain 3)
- Tnni2 (troponin I, skeletal, fast 2)
- Tnnt1 (troponin T1, skeletal, slow)
- Tnni1 (troponin I, skeletal, slow 1)
- Adrb2 (adrenergic receptor, beta 2)
- Ca3 (carbonic anhydrase 3)
- Vti1a (vesicle transport through interaction with t-SNAREs 1A)
- Dmpk (dystrophia myotonica-protein kinase)
- Myh3 (myosin, heavy polypeptide 3, skeletal muscle, embryonic)
- Mtor (mechanistic target of rapamycin kinase)
- Mb (myoglobin)
- Cacna1a (calcium channel, voltage-dependent, P/Q type, alpha 1A subunit)
- Tnnt3 (troponin T3, skeletal, fast)
- Hsp90aa1 (heat shock protein 90, alpha (cytosolic), class A member 1)
- Tnni3 (troponin I, cardiac 3)
- Myh7 (myosin, heavy polypeptide 7, cardiac muscle, beta)
- Stac (src homology three (SH3) and cysteine rich domain)
- Ddit3 (DNA-damage inducible transcript 3)
- Itpr1 (inositol 1,4,5-trisphosphate receptor 1)
- Synm (synemin, intermediate filament protein)
- Rcsd1 (RCSD domain containing 1)
- Chrng (cholinergic receptor, nicotinic, gamma polypeptide)
- Map1a (microtubule-associated protein 1 A)
- Selenon (selenoprotein N)
- Tcap (titin-cap)
- Tnnc2 (troponin C2, fast)
- Chrne (cholinergic receptor, nicotinic, epsilon polypeptide)
- Jsrp1 (junctional sarcoplasmic reticulum protein 1)

GO term: musculoskeletal movement
The movement of an organism or part of an organism using mechanoreceptors, the nervous system, striated muscle and/or the skeletal system.
Identifier: GO:0050881
Parent terms: is a multicellular organismal movement; is a neuromuscular process
Child terms with annotated genes: skeletal muscle contraction (35); voluntary musculoskeletal movement (7); musculoskeletal movement, spinal reflex action (3)
